Transcription factor: ZNF772 (zinc finger protein 772)
Species: Homo sapiens
Database: ChEA3 tissue library, prostate
Content: genes co-expressed with the factor in samples of this tissue

Co-expressed genes (300):
CLCN3, ZNF717, USP9Y, ZNF736, DSEL, ZNF606, LRBA, ZIK1, ZNF542P, PLCB4, SVIP, ZNF776, ZNF253, LUZP2, RLIM, STEAP2, ZNF543, ZNF260, GASK1B, ZNF680, FBXL17, APH1B, CPNE3, ZFP28, TMEM144,
ATP7A, DDX6, TP53INP1, ZNF132, ZNF254, ZNF610, HACD3, ZMYM4, ZNF582, NCAM2, CSMD1, SEPSECS, GUSBP9, ACOX1, APPBP2, SETD7, SLC30A4, ZNF780A, ZNF91, NAALADL2, MARVELD2, RIMS1, MANEA, HDHD2, RMND5A,
BROX, MMP16, TMEM33, HEMK2, SLC30A9, ZNF229, KRABD2, BP-21264C1.1, SLC25A30, UFL1, SESN1, ZNF627, PCDHGB1, MIA3, AIDA, ZNF780B, MYRIP, PRKD1, GLYATL1, GABRB3, BARD1, EPM2AIP1, ZNF134, ZNF737, ZNF17,
TSPYL1, FNBP1L, ATP11B, JAK2, NDUFS1, MYO6, ZBTB43, ZFY, AGO1, RP11-255H23.2, ZNF441, NCOA2, ZNF24, POMK, ZFP30, ZNF682, PEG3, PHLPP2, EAF1, PPP3CA, ZNF528, FZD3, DCTN4, TULP4, PMS2,
DNAJB14, BDP1, TBC1D9, POLI, SLITRK3, ZNF491, ARFGEF3, SESN3, FOLH1, ZNF658B, SNTB2, ZNF181, RAB11A, ZNF320, RBM12B, EPB41L4B, ZNF84, GUSBP1, SLC35A5, PCDH11Y, ZNF256, NETO1, ZNF264, ZSCAN23, PRKAA1,
ARID2, WDR7, TTC21B, COX18, CPEB4, METTL25, CDC40, SCARB2, MOB1B, MED23, PLGRKT, NIPSNAP3A, ZNF429, SHOC2, STRBP, ZNF730, ST7, RAB6C, USP46, TTC8, ST13, ALDH6A1, ZNF614, NEK4, PANK3,
GULP1, AMD1, ZNF625, DSC2, ZNF189, GPR63, ZNF420, KDM6A, DCUN1D1, CHIC1, LIN7C, TRAPPC11, LTN1, DENND1B, SECISBP2L, GTF2H2C, CDC42SE2, ZNF544, FOXO3, RRM2B, ZZZ3, FAM111A, GRAMD1C, CCDC186, ZNF790,
CMTR2, PTGR2, UBFD1, SLC35F5, MYH10, PDE10A, NSD1, RAB39B, SH3RF1, GDAP2, PRMT9, SCAI, ZNF28, RELCH, RBM12, CDK19, ATP6V1A, SLX4IP, PIGN, KIDINS220, SPG11, GTPBP10, FAM218A, WDFY3, TBL1XR1,
CMTM4, PCDHB5, ANKEF1, KLHL1, MYT1, SNX18P12, BMPR2, WDR72, FECH, MIMS2, MIER3, ZNF510, KCNN2, OCLN, ZBTB44, PLEKHB1, DENND11, TBC1D5, ZNF33B, RP11-195E2.1, IREB2, C16orf96, MACIR, ZBTB37, HTR2C,
ZNF749, TTC12, ZNF43, ZNF322, ZDHHC21, UBE3A, CFAP97, DENND4C, MATR3, ZNF799, ZFYVE16, MINDY3, SNAPC3, HDIP1, TBCEL, GPRASP2, ATPAF1, TCAIM, ZNF677, GTF2H2, SMARCAD1, GUCY1A1, TIGD7, FBXL4, ZNF708,
CYFIP2, NSUN3, SLC9A7, HOGA1, ARB2A, PABPC5, MOAP1, PCMTD1, ATOSA, ZNF568, LONP2, DBT, AIG1, EFCAB11, IFT70A, EPHA6, SAR1B, ZNF81, CAMK2N1, STX17, SIKE1, ZNF252P, ZNF525, MAGI3, AVL9,
SEMA6A, VTA1, PBRM1, CH17-64J14.4, AC004076.9, ZNF808, PCNX4, PHF6, RPGRIP1L, GPR158, ZNF417, XIAP, SPIN3, SYNRG, ZNF304, ZNF433, PLA2G12A, CTC-359D24.3, ZNF569, RP11-810K23.10, CD164, ETNK1, BLTP3B, FAM120C, DCTN5
